Organism: Bos taurus
Source: Gene Ontology annotations
Aspect: biological process
Evidence codes: IEA electronic annotation

Genes annotated directly (1):
- LDHC: involved in, IEA

Further genes annotated to more specific terms (8):
LDHB, GCG, PARK7, LDHAL6B, A0A3Q1M4R3, LDHD, A0A3Q1LY19, LDHA

GO term: lactate metabolic process
The chemical reactions and pathways involving lactate, the anion of lactic acid.
Identifier: GO:0006089
Synonyms: 2-hydroxypropanoate metabolic process; 2-hydroxypropanoate metabolism; alpha-hydroxypropionate metabolic process; alpha-hydroxypropionate metabolism; lactate metabolism
Parent terms: is a monocarboxylic acid metabolic process
Child terms with annotated genes: pyruvate fermentation to lactate (6); lactate biosynthetic process (2); lactate catabolic process (1)
